Organism: Arabidopsis thaliana
Source: Gene Ontology annotations
Aspect: molecular function
Evidence codes: IBA biological aspect of ancestor

Genes annotated directly (1):
- AT3G02820 (zinc knuckle (CCHC-type) family protein): enables, IBA

GO term: Y-form DNA binding
Binding to a DNA segment shaped like a Y. This shape occurs when DNA contains a region of paired double-stranded DNA on one end and a region of unpaired DNA strands on the opposite end.
Identifier: GO:0000403
Synonyms: splayed Y-form DNA binding
Parent terms: is a DNA secondary structure binding
